# Zfp219 (zinc finger protein 219)

Organism: Mus musculus
Source: DoRothEA, low-confidence levels D and E
Confidence scale: A (highest, curated) to E (lowest, predicted from motifs or co-expression)

Confidence E, positive mode of regulation (456):
1110065P20Rik 2510039O18Rik Abca3 Abcd1 Abhd17a Abhd8 Acap3 Actr1a Adamts7 Adat3 Add1 Adgrl1 Adissp Agap3 Ahdc1 Aifm2 Ajm1 Akt1s1 Akt2 Aldh4a1 Ankrd9 Ano8 Antkmt Ap2m1 Apbb1
Arhgef10l Arhgef17 Arhgef18 Arhgef40 Arl2 Atg9a Atn1 Atp13a2 Atp5f1d Atp6v0e2 Atp6v1h Aurkaip1 B3galt6 B4galt2 Bad Bap1 Bbln Bcl2l2 Bcl7b Bcl7c Bloc1s1 Bok Bsg Btbd2 Btbd6
C030006K11Rik Cacna1h Camta2 Capn1 Cc2d1a Ccdc102a Ccdc106 Ccdc107 Ccdc124 Ccdc22 Ccdc85b Ccdc92 Ccm2 Ccnq Cd151 Cd99l2 Celsr2 Cenpb Cep170b Chchd10 Chlsn Cib2 Cic Cltb Commd9
Comtd1 Coro1b Cryab Ctbp1 Ctbs Ctif Ctsd Ctxn1 Cuedc1 Cyb561d1 Cyb5r3 Dab2ip Dbndd1 Dbndd2 Dda1 Deaf1 Dgat1 Dgkq Dmac2 Dmpk Dmtn Dnajc5 Dohh Dok1 Drap1
Dtymk Dvl1 Dynlrb1 E2f1 Emc6 Endog Entrep3 Epdr1 Epn1 Eva1b Evi5l Fam131c Fam219b Fam229a Fam234a Fam3a Fam53b Fastk Fbrs Fbrsl1 Fbxl15 Fbxl19 Fbxl6 Fbxw5 Fhod1
Fiz1 Foxp4 Fxr2 Gas2l1 Gipc1 Git1 Glis2 Gltpd2 Gna11 Gpaa1 Gpr137 Gpx4 Grk2 Hacl2 Hagh Hexim1 Hira Hmg20b Hnrnpa1 Homer3 Hpcal1 Hsbp1l1 Hsd3b7 Hspbp1 Il17rc
Ilrun Impa2 Inf2 Inppl1 Insyn1 Ints1 Ipo13 Irf2bp1 Itga7 Itpk1 Jmjd8 Josd2 Jtb Kcnip3 Kctd15 Kctd2 Kif1c Klc2 Klhdc8b Lage3 Lama5 Lamb2 Lasp1 Lhpp Lrfn3
Lrfn4 Lrp3 Lrrc8a Lsm10 Ltbp3 Lypla2 Lzts2 Maf1 Magix Manbal Map2k2 Map3k10 Map3k11 Map3k3 Map7d1 Mapkap1 Mapre3 Marchf2 Marchf9 Mark4 Maz Mbd3 Mcrip2 Med22 Megf8
Mesp1 Metrn Mgat4b Micall1 Micos13 Miga2 Misp3 Mlf2 Mllt1 Mlst8 Mob3a Mospd3 Mpg Mpst Mras Mrpl28 Mrps26 Mrps6 Mtfr1l Mtln Mtss2 Mxd4 Myl6 Myo9b Mypop
Naa60 Nat14 Nat8l Natd1 Nck2 Nckap5l Nckipsd Ndst1 Ndufb7 Ndufs8 Nelfb Nf2 Nfkbil1 Nme3 Nme4 Nop58 Nosip Nploc4 Nr1h2 Nr2f6 Nt5dc2 Nubp2 Nudt22 Nup58 Oaz1
Obsl1 Ogdh Ogfod3 Pacs2 Pak4 Palm Pank4 Pard6a Pcgf2 Pcif1 Pdcd6 Peli3 Pemt Pex10 Pgap6 Pgls Pgp Pheta1 Phlda3 Pigq Pih1d1 Pin1 Pin1rt1 Pink1 Pip5k1c
Pkd1 Pkn1 Plcd3 Plpp7 Plppr2 Pmepa1 Pnpla6 Pold1 Polr2e Polr2l Pomgnt1 Ppm1f Ppp1r12c Ppp1r26 Ppp1r3f Ppp2r5b Ppp6r2 Pradc1 Prickle3 Prkaca Prr7 Prrt3 Pskh1 Psmd9 Ptdss2
Pusl1 Pwwp2b Pygb Rab11fip3 Rab1b Rab34 Rabl6 Rai1 Ranbp3 Rbm38 Rbpms2 Rcc1l Repin1 Rfx1 Rin3 Ripor1 Rmnd5b Rnf130 Rnf167 Rnf208 Rnf216 Rnpepl1 Rps19bp1 Rps6ka4 Rpusd1
Rpusd3 Rtl8a Rtl8b Rtl8c Rusc1 Sbf1 Scaf1 Scamp3 Scand1 Scarf2 Selenon Selenow Sema3b Sertad1 Sharpin Six5 Slc16a6 Slc25a1 Slc25a11 Slc25a23 Slc29a4 Slc2a8 Slc33a2 Slc39a13 Slc39a3
Slc4a2 Smg5 Snapc2 Snapin Snph Snta1 Snx17 Snx21 Sox12 Spr Srp54a Srp54b Srp54c Ssh3 Ssu72 St6galnac6 Stard3 Stk11 Stk40 Strn4 Stub1 Szrd1 Tacc2 Taf6l Tax1bp3
Tbc1d10b Tbc1d13 Tbc1d16 Tbc1d9b Tbkbp1 Tcf3 Tesk1 Tfeb Tfpt Thap4 Thop1 Tigd5 Tle2 Tle5 Tln2 Tmed1 Tmem129 Tmem161a Tmem184b Tmem205 Tmem250 Tmem94 Tmub1 Tnrc18 Tollip
Tom1l2 Tor2a Tpgs1 Trappc3 Trim8 Trip6 Trir Trmt61a Trp53i13 Tsc22d4 Tspan17 Tspan9 Tsr3 Tusc1 Tusc2 Twist2 Tyro3 Ubac1 Ube2j2 Ube2s Ubl4a Ubtd1 Ubxn6 Uchl1 Uck1
Unc119 Unc45a Uqcr11 Urod Usf2 Vegfb Vps4a Vps51 Wdr13 Wipi2 Wiz Ydjc Zbtb45 Zbtb47 Zbtb7a Zdhhc3 Zdhhc8 Zfp358 Zfp428 Zfp467 Zfp503 Zfp524 Zfp553 Zfp579 Zfp628
Zfp668 Zfp768 Zfp771 Zfp853 Zfp865 Znrf1
